Organism: Mus musculus
Source: miEAA, miRPathDB GO Biological process mature

microRNAs (3):
mmu-miR-133b-3p, mmu-miR-1948-3p, mmu-miR-654-5p

microRNA set: regulation of catalytic activity
